Organism: Gallus gallus
Source: Gene Ontology annotations
Aspect: biological process
Evidence codes: IEA electronic annotation

Genes annotated directly (2):
- ING4 (inhibitor of growth family member 4): involved in, IEA
- JADE1 (jade family PHD finger 1): involved in, IEA

Further genes annotated to more specific terms (24):
- ACD (adrenocortical dysplasia homolog)
- ANKRD1 (ankyrin repeat domain 1)
- ATM (ATM serine/threonine kinase)
- DACH1 (dachshund family transcription factor 1)
- DCP2 (decapping mRNA 2)
- EXOSC10 (exosome component 10)
- FAM129B (family with sequence similarity 129 member B)
- FGFR4 (fibroblast growth factor receptor 4)
- GN3L (G protein nucleolar 3 like)
- HGF (hepatocyte growth factor)
- HNRNPU (heterogeneous nuclear ribonucleoprotein U)
- NAT10 (N-acetyltransferase 10)
- PARN (poly(A)-specific ribonuclease)
- PDGFRB (platelet derived growth factor receptor beta)
- PIF1 (PIF1 5'-to-3' DNA helicase)
- PINX1 (PIN2 (TERF1) interacting telomerase inhibitor 1)
- POT1 (protection of telomeres 1)
- PTGES3 (prostaglandin E synthase 3)
- SMOC2 (SPARC related modular calcium binding 2)
- STN1 (STN1, CST complex subunit)
- TEN1 (TEN1 CST complex subunit)
- TERF1 (telomeric repeat binding factor 1)
- TERF2 (telomeric repeat binding factor 2)
- TNKS (tankyrase)

GO term: regulation of DNA biosynthetic process
Any process that modulates the frequency, rate or extent of DNA biosynthetic process.
Identifier: GO:2000278
Synonyms: regulation of DNA anabolism; regulation of DNA biosynthesis; regulation of DNA formation; regulation of DNA synthesis
Parent terms: is a regulation of macromolecule biosynthetic process; is a regulation of DNA metabolic process
Regulates: regulates DNA biosynthetic process
Child terms with annotated genes: regulation of telomere maintenance via telomerase (17); negative regulation of DNA biosynthetic process (15); positive regulation of DNA biosynthetic process (9)
